histone H3-K14 acetyltransferase complex
Homo sapiens, Gene Ontology annotations

A protein complex that can catalyze the acetylation of lysine at position 14 in histone H3.

Identifier: GO:0036409
Synonyms: H3-K14 histone acetyltransferase complex; histone acetyltransferase complex (H3-K14 specific); histone H3 Lys 14 (H3K14) acetyltransferase complex; histone H3K14 acetyltransferase complex
Parent terms: is a H3 histone acetyltransferase complex; is a nuclear protein-containing complex
Aspect: cellular component
Evidence codes: IBA biological aspect of ancestor; IDA direct assay; IEA electronic annotation

Genes annotated directly (2):
- KAT7 (lysine acetyltransferase 7): part of, IDA PMID:21753189; IBA; IEA
- BRD1 (bromodomain containing 1): part of, IDA PMID:21753189; IEA
